Organism: Homo sapiens
Source: Harmonizome dataset GWASdb SNP-Disease Associations
Set type: disease
Association: gene-disease associations by manual GWAS curation
Measurement: genetic association by data aggregation from genome-wide association and other genetic association studies

Genes (204):
HK1, FN3KRP, TMPRSS6, GCK, HFE, ABCB11, PRKAG2, PRKCE, CDKAL1, ANK1, G6PC2, MYO9B, SPTA1, ATP11AUN, CRIPT, YKT6, MPST, SLC30A8, ATP6V1E2, TCF7L2, CMTM8, SMAD1, SULT1C5P, HPCAL1, ALX4,
IFTAP, MAEL, UBN1, LOC643339, PPL, EPAS1, PSD3, OCA2, PNMA2, HGF, PDGFRL, PIGF, SDHAP3, GYPC, OLAH, UNC13A, CAMKMT, GRXCR1, CAB39L, GALNS, TCF7L1, ASPDH, CACNA1C, WDR7, NUP35,
NFASC, PARVB, PRDM16, BABAM2, CEP128, BANK1, ADH4, UNQ6494, CSF3R, FSTL4, ARHGAP15, PALLD, CHADL, OTULIN, NOSTRIN, AGAP1, L3MBTL2, PACRG, CSMD1, RBFOX1, RGS21, DUSP19, ASB2, DMRT1, MBNL2,
PCCA, DLG2, MYO3B, LOC339529, PHTF2, CD200R1, EXT2, CLVS1, GRIK2, PPFIBP2, WNT3, TRHDE, CWC22, OTX2-AS1, CRTAC1, MYRIP, NRG3, DAO, MDGA2, OSBPL6, ZNF652, MECOM, SERGEF, GLDC, SULT1C4,
USH2A, RETREG1, CASP3, NELL1, ACVR1B, OR2L13, IGF2BP3, TAFA5, NBEA, PTPRD, CLSTN2, TNIK, OTOG, SLC16A9, NRIP1, DPYSL2, EPHA7, LHPP, CFAP251, NPM2, ARSB, KCNQ3, FAM171A1, GLYR1, AVL9,
EP300, CTBP2, HDAC4, DGKB, THSD4, ATP6V1B2, LINC00578, ENTPD3, CEP63, ANO6, FBLN2, ASTN2, GPC6, FRMD4A, LOC100507424, NRXN1, ATXN8OS, ADH7, PIGB, DUOXA1, CCDC138, IQSEC3, HACE1, ABCB1, CTNNA2,
IGF1R, DUOX2, FSTL5, OSBPL5, GSDMC, LTA, GLIS3, MAP7, KDM4B, ZNF804B, NT5DC3, CDCP1, TMEM132D, GABBR2, PDE4D, UBTD1, DAGLB, RAB27A, DEPDC1B, KCNH5, SLC45A2, CRPPA, NFATC4, ARL15, SOCS5,
MINDY4, FREM2, RPL34, PDE7B, FAT3, ITPR2, FAM161A, DTX3L, CFH, FGFR2, URB1, C5, B3GAT2, ADRA1A, SLC4A7, RANGAP1, NUDT3, PHF21B, RYR2, WHRN, TLL1, ASRGL1, SORD, SGCD, CDH22,
TRAPPC9, POU2F3, MOV10L1, CCT4

Gene set: hemoglobinopathy
Link: http://jjwanglab.org/gwasdb/gwasdb2/gwasdb2/go_trait/DOID:2860
